Organism: Homo sapiens
Source: miEAA, miRTarBase mature

microRNAs (42):
hsa-miR-3199, hsa-miR-6741-3p, hsa-miR-6836-3p, hsa-miR-30a-3p, hsa-miR-4284, hsa-miR-103a-3p, hsa-miR-6778-3p, hsa-miR-6499-3p, hsa-miR-504-3p, hsa-miR-34c-5p, hsa-miR-564, hsa-miR-4638-5p, hsa-miR-2276-3p, hsa-miR-625-3p, hsa-miR-3622a-5p, hsa-miR-8052, hsa-miR-4740-3p, hsa-miR-1307-3p, hsa-miR-4423-3p, hsa-miR-5001-3p, hsa-miR-5693, hsa-miR-6796-3p, hsa-miR-6727-3p, hsa-miR-1976, hsa-miR-4722-3p,
hsa-miR-365b-5p, hsa-miR-375-3p, hsa-miR-6791-3p, hsa-miR-6890-3p, hsa-miR-5698, hsa-miR-101-3p, hsa-miR-6829-3p, hsa-miR-3194-3p, hsa-miR-6747-3p, hsa-miR-143-5p, hsa-miR-891a-3p, hsa-miR-16-5p, hsa-miR-4279, hsa-miR-1295b-3p, hsa-miR-5582-5p, hsa-miR-1304-3p, hsa-miR-365a-5p

microRNA set: VEZT
